negative regulation of skeletal muscle acetylcholine-gated channel clustering
Macaca mulatta, Gene Ontology annotations

Any process that stops, prevents or reduces the frequency, rate or extent of skeletal muscle acetylcholine-gated channel clustering.

Identifier: GO:1904394
Synonyms: down regulation of skeletal muscle acetylcholine-gated channel clustering; down regulation of skeletal muscle AChR clustering; down regulation of skeletal muscle nicotinic acetylcholine receptor clustering; down-regulation of skeletal muscle acetylcholine-gated channel clustering; down-regulation of skeletal muscle AChR clustering; down-regulation of skeletal muscle nicotinic acetylcholine receptor clustering
Parent terms: is a negative regulation of receptor clustering; is a regulation of skeletal muscle acetylcholine-gated channel clustering
Regulates: negatively regulates skeletal muscle acetylcholine-gated channel clustering
Aspect: biological process
Evidence codes: IEA electronic annotation

Genes annotated directly (1):
- FZD9 (frizzled class receptor 9): involved in, IEA
